Organism: Mus musculus
Source: Enrichr library Allen Brain Atlas 10x scRNA 2021
Set type: marker genes of a cell type
Resource: https://portal.brain-map.org/

Up-regulated or higher (22):
A330102I10Rik, Lrrc55, Xkr6, Hivep1, Mcc, Cav2, Rnf114, Socs6, St3gal1, Ndn, Ccdc12, Plcb4, Gm40841, Xiap, Fabp3, B3glct, Gpr45, Adam19, Gclm, Arhgef18, Rpl23a, Stard5

Down-regulated or lower (15):
Auts2 Cacna1b Cap2 Cit Dlgap2 Epha6 Gria1 Gria4 Kctd16 Mpped1 mt-Nd3 Plxna4 Ptprg Sorbs2 St6galnac5

Set: Mouse 316 NP SUB
